Set: regulation of lipid biosynthetic process
Species: Homo sapiens
Database: Harmonizome dataset GO Biological Process Annotations 2015
Description: Any process that modulates the frequency, rate or extent of the chemical reactions and pathways resulting in the formation of lipids. (Gene Ontology, GO_0046890)
Link: http://amigo.geneontology.org/amigo/term/GO:0046890
Set type: biological process

Genes (114):
LDLR, NFKB1, FABP3, ORMDL1, PDE8B, PDGFA, MID1IP1, PROX1, SOD1, AKR1C3, BMP5, NR1H2, AGT, FGF19, HTR2B, NR5A1, IFNG, SLC27A1, VDR, APOC3, HTR2A, CYP7A1, TCF7L2, TNF, SORBS1,
LPCAT1, APOC1, NR1H4, SIRT4, WNT4, ZP3, LEP, STK11, AKT1, SF1, APOA5, BRCA1, APOE, MTOR, PTGS2, SCARB1, CCN1, SIRT1, FITM2, IGF2, NR3C1, DHCR7, WDTC1, GPLD1, PRKCD,
SAMD8, NR1H3, DHH, AVPR1A, SERPINA12, STAR, DKK3, ABCG1, INS, INSIG1, APOB, PRKAB2, TRIB3, BMP2, NR1D1, APOA1, CREB1, INSIG2, SNAI1, ACADVL, IL1B, AVP, DDX20, CTDNEP1, HTR2C,
SCAP, ANXA1, CYP27B1, PDGFB, PDK4, GPER1, ACSL3, CREBL2, THRSP, FBXW7, ACSL6, SREBF1, FGFR4, HSD17B13, IGFBP7, PLA2G6, ACADL, APOC2, IGF1R, MAPK9, CYP17A1, TSPO, PRKAA1, BMP6, CNEP1R1,
PRKAG2, REST, PRKAA2, FGF1, MLXIPL, POR, ATP1A1, ORMDL2, PEX2, C3, PLIN5, SEC14L2, SNAI2, GFI1
